GO term: 5'-flap endonuclease activity
Species: Pseudomonas aeruginosa PAO1
Database: Gene Ontology annotations
Description: Catalysis of the cleavage of a 5' flap structure in DNA, but not other DNA structures; processes the 5' ends of Okazaki fragments in lagging strand DNA synthesis.
Identifier: GO:0017108
Synonyms: 5' flap endonuclease activity
Parent terms: is a DNA endonuclease activity, producing 5'-phosphomonoesters; is a flap endonuclease activity
Aspect: molecular function
Evidence codes: IDA direct assay

Genes annotated directly (1):
- PA1865 (Fanconi-associated nuclease): enables, IDA PMID:25319828
